# 5-formyltetrahydrofolate cyclo-ligase activity (GO:0030272)

Organism: Mus musculus
Source: miEAA, GO Annotations indirect mature

microRNAs (1):
- mmu-miR-126a-5p
